presumptive maxillary palp
Drosophila melanogaster, Alliance of Genome Resources curated wild-type expression

Region of the anterior antennal disc that will develop into the maxillary palp.

Identifier: FBbt:00110816
Synonyms: presumptive maxillary palpus
Parent terms: is a anlage; part of antennal disc

Genes expressed here (3):
- Dfd (Deformed): (third instar larval stage, immunohistochemistry) PMID:26206615
- Dlip3 (Dorsal interacting protein 3): (embryonic stage, immunohistochemistry) PMID:18761008
- pb (proboscipedia): (prepupal stage P1, in situ reporter) PMID:12490563
